Disease: contractures, pterygia, and spondylocarpotarsal fusion syndrome
Species: Rattus norvegicus
Database: Rat Genome Database disease ontology annotations
Description: A syndrome that is characterized by permanently bent fingers, short stature, rocker-bottom or club feet, joints that are bent in a fixed position, union or webbing of the skin between the fingers, and/or webbing of the neck, inside bend of the elbows, back of the knees and armpits.
Identifier: DOID:0080110
Synonyms: Contractures, Pterygia, and Spondylocarpotarsal Fusion Syndromes; Escobar syndrome; EVMPS; familial pterygium syndrome; multiple pterygium syndrome; multiple pterygium syndrome, Escobar type
Parent terms: is a dysostosis; is a syndrome; is a malignant hyperthermia; is a Skin Abnormalities; is a Contracture; is a Multiple Abnormalities
Child terms with annotated genes: contractures, pterygia, and spondylocarpotarsal fusion syndrome 1A (1); contractures, pterygia, and spondylocarpotarsal fusion syndrome 1B (2); Multiple Pterygium Syndrome, Lethal Type (3)
Evidence codes: ISO sequence orthology

Genes annotated directly (1):
- Chrng (cholinergic receptor nicotinic gamma subunit): ISO from OMIM; ISO from ClinVar PMID:16199547; ISO from CTD PMID:16826520

Further genes annotated to more specific terms (3):
Chrna1, Chrnd, Myh3
